Organism: Homo sapiens
Source: Harmonizome dataset GO Biological Process Annotations 2023
Set type: biological process
Association: gene-biological process associations from curated gene annotations
Measurement: association by literature curation

Genes (7):
ATP6V0A2 VMA12 ATP6V1G1 ATP6AP1 ATP6V1A VMA22 ATP6V0D1

Gene list: response to increased oxygen levels
Any process that results in a change in state or activity of a cell or an organism (in terms of movement, secretion, enzyme production, gene expression, etc.) as a result of a stimulus reflecting an increase in the level of oxygen. (Gene Ontology, GO_0036296)
Link: http://amigo.geneontology.org/amigo/term/GO_0036296
